Organism: Homo sapiens
Source: Harmonizome dataset HMDB Metabolites of Enzymes
Set type: metabolite
Association: protein-metabolite associations by manual literature curation
Measurement: association by literature curation

Genes (34):
- MOGAT1 (monoacylglycerol O-acyltransferase 1)
- PLB1 (phospholipase B1)
- PNPLA4 (patatin like domain 4, phospholipase and triacylglycerol lipase)
- LPL (lipoprotein lipase)
- LIPG (lipase G, endothelial type)
- DGAT1 (diacylglycerol O-acyltransferase 1)
- APOA1 (apolipoprotein A1)
- LIPF (lipase F, gastric type)
- CPT1A (carnitine palmitoyltransferase 1A)
- CPT2 (carnitine palmitoyltransferase 2)
- LIPC (lipase C, hepatic type)
- APOC3 (apolipoprotein C3)
- PNLIPRP2 (pancreatic lipase related protein 2 (gene/pseudogene))
- MTTP (microsomal triglyceride transfer protein)
- CETP (cholesteryl ester transfer protein)
- LIPE (lipase E, hormone sensitive type)
- P4HB (prolyl 4-hydroxylase subunit beta)
- APOA4 (apolipoprotein A4)
- PNLIPRP1 (pancreatic lipase related protein 1)
- CD36 (CD36 molecule (CD36 blood group))
- CPT1B (carnitine palmitoyltransferase 1B)
- CEL (carboxyl ester lipase)
- APOE (apolipoprotein E)
- MGLL (monoglyceride lipase)
- LIPA (lipase A, lysosomal acid type)
- MOGAT2 (monoacylglycerol O-acyltransferase 2)
- PNLIP (pancreatic lipase)
- CES1 (carboxylesterase 1)
- PNPLA3 (patatin like domain 3, 1-acylglycerol-3-phosphate O-acyltransferase)
- SLC27A1 (solute carrier family 27 member 1)
- APOA5 (apolipoprotein A5)
- MOGAT3 (monoacylglycerol O-acyltransferase 3)
- APOB (apolipoprotein B)
- DGAT2 (diacylglycerol O-acyltransferase 2)

Set: TG(18:2(9Z,12Z)/18:3(6Z,9Z,12Z)/18:3(6Z,9Z,12Z))
Link: http://www.hmdb.ca/metabolites/HMDB52637
